# IRAK1 (interleukin 1 receptor associated kinase 1)

Organism: Homo sapiens
Source: KEA3, prePPI library
Content: binding partners predicted by PrePPI

Interacting proteins (1220):
STK25, FRS2, TRAF5, CDKL1, DCTPP1, UBE2N, LTBR, RCAN1, EPHA3, MAP3K6, MICA, STYK1, ADAM10, MARK2, CDK11B, ROS1, CCT4, RPS6KC1, STK40, FBXW5, FOXP3, ERN1, IRAK3, STUB1, MSX2,
BARHL1, HSP90AA1, CDC25A, TIMM50, NPM1, SERPINE1, RSKR, SQSTM1, STAT2, HPS1, SGK2, USP39, NXF1, TUT4, MAP2K2, PPP1R14B, TNFSF15, MARK4, FLNA, BRF2, AAK1, POLR3G, ARHGEF18, SPRED2, ANKRD17,
TRIM21, TAB2, IRF7, TLK1, PRKAA2, CDKN2B, NCR1, ARAF, PRKAB1, ZDHHC17, NKIRAS2, CITED1, CSF1R, TNIK, DNAJA1, PIK3R2, MAP3K1, PRKAR1B, PKIG, CAD, JUP, CILK1, CDK7, SH3RF1, CLK1,
LIMK2, FKBP1A, CTNNB1, TXK, TICAM1, CDK6, ACVR1C, ITGAM, RBL1, MAPK1, MAPK8IP2, NDUFA9, CAMK2A, TNFRSF1B, CCND3, PSKH1, SLC25A13, NCK2, LRRK1, MAP3K3, FOSL1, USP7, WDR6, IRAK1, PBX1,
RB1, RPS6KA4, PSEN1, TEX14, SPRED3, CSNK1G1, GNB1, SMAD2, LYST, IRAK2, ASB10, MERTK, FES, TLR5, GRB10, SCYL2, SRMS, TRAF6, PRKG1, RAD50, MST1R, AGPAT2, PRKCZ, IRAK1BP1, CUL1,
MTOR, MLKL, EGLN1, HSPA5, MYC, CAMKK1, CSNK2A1, CSNK1G3, DVL1, SHC1, HGS, LBP, ROR1, ACVR2A, MTMR2, IL31RA, TLR8, CCND2, HNRNPF, SMG5, PSKH2, C4BPA, LMTK3, KSR2, ADD2,
CLK3, BAG3, SBK3, MAP3K9, ST13, TNF, PRDX3, PRKD2, TARDBP, HMGB2, HDAC4, VRK1, STING1, AGPAT1, STIP1, DAP, PLP2, CUL3, SEPTIN9, LYN, CXCL10, PFAS, ITCH, PPP1R12C, TNFAIP3,
BRCA1, TLR2, HSF1, ANKS6, GNB4, TNFRSF8, ABRA, RSF1, SIN3A, PRKAA1, PRKY, TRAF1, TNFRSF1A, STRADB, CSNK1E, CRK, CSNK2B, NR0B2, STIL, PKN2, CCL5, PAK2, TFG, YWHAH, ID3,
C1QC, IL2RB, ARRB2, DBNL, MAK, ILK, SELENOS, PIM3, NRBP2, TNFSF11, PPP1R27, PPP1R15B, MBL2, PKN1, ANKLE2, PKIA, APP, ENDOG, CD19, TIFA, IL1RAP, NFKBID, SHANK3, SMARCA4, NOL3,
ESRRA, TFAP4, LDLRAP1, DYRK2, NEK10, ATG16L1, PIM1, RTKN, FSTL3, BRAF, FOXJ1, CCNY, EPHA6, TSSK3, MAST3, FABP4, TBK1, NPR2, GIPC1, RNF135, JUN, B2M, GMIP, RCN1, CAMK2B,
PELI1, CDK5R1, MAP4K1, PSME3, THRA, IRF4, PRKCQ, SEC16A, VSIG4, PRKCI, PTPN22, PARK7, EPO, CAMK2D, UNC93B1, SIGIRR, JAK3, PCBP2, AGAP1, SASH1, NUB1, MYD88, EEF2, CDC42BPA, CEBPA,
NFAM1, DAXX, FLT4, AP2S1, BRD4, CNPPD1, YWHAQ, FBXW11, PLEKHA1, HSP90AB1, AXIN1, AIDA, MAP3K8, MUSK, BCL2, PRAG1, IL10RA, DYRK1B, MTDH, CDKN2C, EPHA10, ATL3, NACC2, PRKAR2A, AIFM1,
IRAK4, MALT1, MAP2K5, CORO1A, RNASEL, PPP2CA, PRLR, FUT8, CANT1, CD14, TNFRSF10A, DUSP3, MAPK8IP3, NCR3, COQ8A, SMO, PKM, CSNK2A2, CNTFR, DUOX2, MICB, TTK, JAK1, YWHAB, DSTYK,
SOCS3, NOTCH4, PROX1, PTK6, IL12B, GAB2, SMARCB1, PLEKHG4B, ACD, CLK4, LEMD3, GRK5, NRBP1, DNAJA2, VRK3, PDGFRB, PBK, BIRC3, ATL2, CD38, GNAI2, NFKBIB, PTEN, GRK2, UNC13D,
RPS6KA3, AURKA, MAP3K14, TRIB2, BIRC2, FER, PXN, ANKRD16, MDM2, MAP3K7, SLA2, PRKCE, TRIM25, ANKRD52, DYRK1A, SNX6, SPTBN1, LILRB1, ANKRD54, SLC2A1, WFS1, PF4, NFE2L2, INSR, ASAP1,
CSNK1A1L, XYLT1, SIRT1, STK3, CRTAM, S100A14, SLC7A5, SORBS3, SOCS5, SP100, CBX4, DYRK4, RELA, LIFR, WNK2, IL6ST, NEK4, RBPMS, PKMYT1, LAG3, KLF6, NLRP3, USH1G, MKNK1, CD86,
PTPRF, MARCO, SOST, RSAD2, TNFRSF13B, ARHGDIA, INPP5D, CARD10, GTPBP4, TUBB4B, TRAFD1, HCK, TCF3, RAI14, MAPK15, HNF1A, AARSD1, MAP3K12, IKBKE, NKX2-6, TAOK1, EEF1D, CNPY3, STK32C, VTN,
KALRN, CIITA, JAK2, CLCF1, C1QTNF1, FGFR4, KSR1, CDKL2, ULK4, IRS2, FLT3, PAK5, PYCARD, ACAP2, TONSL, EP300, ABL2, GNAS, CLEC7A, RNF25, MLLT1, ZAP70, CARD8, STAT6, SBK2,
TAF1, FOS, SCAP, AXL, UBL4A, WNK3, CDK9, THBD, PROP1, ARHGEF2, CD1D, ANKRD24, GIMAP5, CSF3, HDAC6, FSTL1, MAPK8IP1, NIM1K, ENG, ING2, ARPC1B, ANKRD44, TSSK2, GHR, PEX14,
MYLK4, POLR3E, PLK4, NPM2, HERPUD1, RIOK3, CDIP1, TRIB1, YBX2, SLK, CC2D1A, TNKS, TBCK, MAP3K11, URI1, PHKG1, MOK, NCF1, TNKS2, CCNT1, BUB1, CSNK1D, TUBB, RPS6KA1, SKAP1,
MAST2, RIPK3, AGER, TNFSF4, STAT5B, BUB1B, EPHB1, MASTL, IL6, SHH, LTBP4, TEK, TLR9, XIAP, WDR12, LEP, CALCOCO2, KIT, ALK, EZR, ECSIT, AMHR2, ADNP, DERL1, PVR,
SPEG, SUMO1, PEAK1, CEBPG, EIF3B, NOTCH2, MYLK3, ARRB1, TRIM27, HDAC2, DPH3, EPHA4, CADM1, PRKD3, UBE2V1, PAK3, EDA2R, CBLB, DUOX1, AMFR, TAP2, HSPD1, STRADA, AKT1S1, MAPK7,
MOG, HMOX1, CAMKK2, DGKD, TRIM11, SMAD6, NLRP12, ACAP1, NECTIN2, MAPK6, SIK3, PELI2, FGFR2, YTHDC2, PLK2, TNK2, LATS2, HSP90B1, GRK3, BLK, MIF, CARD19, OSMR, CDK18, FGFR3,
SIK1, ANAPC4, ADRB2, YES1, VAPB, PLK1, MADD, NEK5, PTK7, YWHAG, CDK5, NTRK1, CDKN2A, ROCK1, MAPKAPK3, HRAS, SSX2IP, PWP2, CEP104, RET, MMP3, PSMD10, PPP5C, TNIP2, APOA5,
ATP1A1, CCT8, TXNDC17, TLR1, CFB, PLK3, STK16, CAMK2G, H2BC21, MAZ, PRKCD, XPO1, FN1, SH2D1A, BCAP31, ANGPTL4, SYK, ANKK1, LMTK2, ABL1, NOTCH1, TTBK2, LRRK2, IQSEC1, BCL9L,
STK38, HMGA1, NFKB2, MAPKAPK5, GNB2, UBD, CDK2, SIVA1, STK26, RARA, TGM2, TAOK2, DIPK1B, CCNG1, IRF3, PLK5, PRDX4, GRK1, ICAM1, AURKB, IL1R1, BTLA, RFXANK, GTF2H1, HPX,
PIK3R4, PSME2, CCNP, CD55, DGKQ, CACNB3, PRKACB, IKBKG, CSNK2A3, STK38L, ERCC8, NEK3, TGFBR1, CSNK1G2, CDKL5, IL4, TRIM24, MAVS, CASKIN1, CIT, DGKZ, TLK2, LTBP2, HIPK3, ATF6,
CD79A, ZFYVE9, SPHK1, NOS3, LRPAP1, SNCA, NEK6, YWHAZ, NLRC3, LRP8, CDK3, C5AR1, TNFRSF10B, BCL2L1, PLA2G1B, EREG, FOXF1, MEN1, MCL1, PHIP, BCL3, NEK8, MAP3K20, WNK4, TOMM70,
SCYL1, NF2, ROCK2, BARD1, UACA, TRIB3, EPHA7, RHOA, GSK3A, CCT3, TAF10, MAP3K21, PRKACA, MYLK, FAF1, NCF2, MAP4K3, CDK12, DDR2, STAT3, BCL10, GABPB2, MAPKAPK2, RASA1, MINK1,
SERBP1, PRKG2, CCDC47, CAMTA2, HSD17B10, MAPK4, TRIM28, CAMP, OXSR1, ERBB4, CAV1, AP2A1, C8G, ACVRL1, ACVR2B, IL10, AKT1, HLA-A, HSPA8, CDK15, IL6R, CRADD, PRKAG1, HIPK2, TLE5,
SYNJ1, ATR, HIPK4, TOLLIP, ITK, PARD3, MAPK13, GAK, CDK10, DMPK, MARK3, IFIH1, BMX, TSSK1B, RIPK1, SFN, BCAR1, ULK1, CALU, TMEM102, NFKB1, PPP1R15A, TAF9, PSMD2, TAL1,
LTK, TRAF3, MAP2K3, MAPK14, TNK1, GRK7, ATG10, TTBK1, H3-4, RPS6KA2, NCOA3, CDK1, FZR1, PPP2R1A, DFFA, BAG2, EPHB6, CDK16, GSK3B, CSNK1A1, IMMT, SLIT3, PIM2, PELI3, MSX1,
CDC20, PTAFR, CDKN2D, EPHB4, NR0B1, RPS6KB2, COQ8B, P2RY2, GNA11, STAT4, VARS1, VCP, MAPK3, FLT1, STK35, HIRA, YWHAE, AURKC, TLR3, YOD1, CREB1, EIF2AK1, ACVR1, MAP3K5, CFTR,
MMS19, KATNB1, NLRX1, MOS, TIE1, PRKCH, NBN, CAT, ADIPOQ, BTRC, FRK, MAP3K4, LY96, TGFBR2, VEGFB, STK24, CCNT2, FYN, PSMD3, TICAM2, CCNB1, NPR1, AMH, ZDHHC13, PNCK,
EPHA2, CX3CL1, TSC2, ERN2, HDAC1, TRPV5, INS, SH2D3A, CD276, SIK2, ADD1, MAP4K5, DCLK1, LTBP3, NFKBIE, PJA1, RIPK2, PLEKHG5, GNA15, INSRR, MELK, IL20RB, ROR2, TCF7L2, TLR7,
DDIT3, RPS6KB1, ELF1, ROBO1, PAK6, ULK2, PSME1, TP53, MAGED1, ERBB3, PRNP, ERBB2, CHEK1, ESR1, IL33R, SGK3, TLR4, NTRK2, PPP1R16A, STK11, HMGB1, EDN2, TRIM32, CCNA2, NEK9,
TRADD, MAPK8, COMMD7, SPHK2, TAF6L, IL1A, MUL1, PRKACG, TESK2, MEX3B, VCAM1, CCT7, MET, BTK, TAB1, PEA15, GNAO1, GABPB1, UBC, EGFR, RAF1, GTF2F1, CCDC8, RNF5, CASK,
NACC1, PRKCA, SH2B2, ITGA2, GNAZ, AANAT, CAMK1G, IFNG, NEK2, IGF1R, NOD2, GTF2A2, CDKN3, HR, ASB16, SACK1G, TGFB1, HSPB1, FGFR1, TYK2, KLF2, TLR6, PKN3, ADCY7, EIF2AK4,
NUAK2, SLIT2, ANKS4B, TBL1X, AGAP3, KDR, MRE11, CDC42BPG, VEGFC, AKIRIN2, LCK, SRC, LIMK1, TRAF3IP2, PML, CSF2RB, KRAS, UHMK1, ECT2, STK36, FOXM1, CAMK1D, BMPR1B, MAP3K19, PPP3CB,
TAOK3, VRK2, EIF2AK2, SOCS1, DAPK3, NLK, STK17B, CEBPB, DAPK2, BMPR2, PPARGC1A, CDK8, TEC, SLC25A10, GRK4, GRIN1, MYO3A, INPPL1, RYK, RHOC, MAP2K7, KDM1A, SART1, STK4, CDC42BPB,
PTPRN, ANKHD1, GRB2, STK32A, ITPR3, MAST1, DNAJA3, AKT3, CDK14, SPI1, CCNE1, PDPK1, MAP3K2, CDK11A, TESK1, EPHA1, SPG21, PXK, FKBP4, PYDC1, SPRED1, CYLD, CFL1, CDK5R2, AGT,
ACP5, PINK1, SBK1, RNF31, CLK2, CARD11, CER1, SMAD7, MASP2, MYLK2, ERC1, PAK4, TYRO3, CCT5, BAD, EDA, CFP, LATS1, EPHB3, ELAVL1, CSTB, PHKG2, CCNK, FOXO1, MBP,
CCNO, PTPRC, MAST4, ABI3, IL21, PTK2B, NUAK1, EPB41L5, S100A4, CAMK4, SNRNP200, TNNI3, C4BPB, HOXA13, PSMD4, TARBP2, PRP4K, CARD14, RPS6KL1, S100A13, NOD1, TNFRSF11A, RHEBL1, FOXS1, STK32B,
SBNO2, TRAF4, DDR1, PPARG, SMAD3, TSSK6, ATM, IFNK, NEK7, RPS6KA6, PSEN2, NTRK3, PLA2G5, CARD9, PTPA, STAT1, STAT5A, SGSM3, BMPR1A, RIPK4, CDK17, SARM1, CD8B, ACVR1B, STK33,
CDK4, CAMK1, MAP4K2, DCLK2, CD74, CD226, BABAM1, MBD3, IGBP1, RHOT1, VAV2, CCNF, TSSK4, MAP3K13, S100A7, HIPK1, EPB41, ARHGEF10L, PIN1, ADAM9, POLR3F, CCND1, TCP1, TERF1, NUMBL,
POLR3C, POLR3H, MAPKBP1, ATP5F1B, MAP3K10, CDK20, ASB6, EIF2AK3, PTPN1, TNFRSF4, PRKAR2B, BRSK2, EMD, TWNK, ULK3, EIF2S1, WASL, PDGFRA, PLCG1, RBCK1, GUCY2D, NFKBIA, PRKCB, KIDINS220, CRYAA,
CASP3, IKBKB, CTNNBIP1, LMNA, IL1B, RPS3, SKI, PAK1, STKLD1, MAP2K6, PRKCG, EPHA8, POLR3D, CLN3, ESYT2, MATK, SRPK1, ANKRD65, GNAI3, MIB2, PLCG2, CHUK, CCL2, MAP2K1, EPHB2,
AGAP5, TIRAP, IFNB1, KLRK1, FOXA2, GRK6, CSK, CCT2, GUCY2C, DAPK1, NEK11, PRDX2, AKT2, HSPA4, LTC4S, FGR, PTK2, CCT6A, MASP1, TRAF7, MKNK2, NOG, LMTK1, ADCY3, VASP,
SMURF1, PTPN11, PRKX, PDPK2P, CDK13, BIRC5, CDC37, AKTIP, FADD, CASP8, SCRIB, WDR1, TRAF2, MAP4K4, POMK, NCK1, PRKD1, C2, SRF, MAPRE1
